# developmental and epileptic encephalopathy 72

Organism: Xenopus laevis
Source: Alliance of Genome Resources disease annotations
Evidence codes: IEA electronic annotation

A developmental and epileptic encephalopathy characterized by onset around 5 months of age of infantile spasms, hypsarrhythmia on EEG, and severely delayed psychomotor development with impaired or absent walking and language skills that has material basis in heterozygous mutation in the NEUROD2 gene on chromosome 17q12.

Associated genes (2):
- neurod2.L (neuronal differentiation 2 L homeolog): implicated via orthology, IEA based on NEUROD2 (Hsa)
- neurod2.S (neuronal differentiation 2 S homeolog): implicated via orthology, IEA based on NEUROD2 (Hsa)

Identifier: DOID:0112208
Synonyms: DEE72; early infantile epileptic encephalopathy 72; EIEE72; NEUROD2-RELATED CONDITION
Parent terms: is a early infantile epileptic encephalopathy; is a autosomal dominant disease; is a developmental and epileptic encephalopathy
